Set: Spermine
Species: Homo sapiens
Database: Harmonizome dataset HMDB Metabolites of Enzymes
Description: A polyazaalkane that is tetradecane in which the carbons at positions 1, 5, 10 and 14 are replaced by nitrogens. Spermine has broad actions on cellular metabolism. (Chemical Entities of Biological Interest Ontology, CHEBI_15746)
Link: http://www.hmdb.ca/metabolites/HMDB01256
Set type: metabolite
Association: protein-metabolite associations by manual literature curation
Measurement: association by literature curation

Genes (25):
- AGMAT (agmatinase (putative))
- ALDH9A1 (aldehyde dehydrogenase 9 family member A1)
- AMD1 (adenosylmethionine decarboxylase 1)
- BBOX1 (gamma-butyrobetaine hydroxylase 1)
- BHMT (betaine--homocysteine S-methyltransferase)
- BHMT2 (betaine--homocysteine S-methyltransferase 2)
- CHDH (choline dehydrogenase)
- DMGDH (dimethylglycine dehydrogenase)
- GATM (glycine amidinotransferase)
- HDC (histidine decarboxylase)
- MTAP (methylthioadenosine phosphorylase)
- OAZ1 (ornithine decarboxylase antizyme 1)
- ODC1 (ornithine decarboxylase 1)
- PDPR (pyruvate dehydrogenase phosphatase regulatory subunit)
- PMF1 (polyamine modulated factor 1)
- SARDH (sarcosine dehydrogenase)
- SAT1 (spermidine/spermine N1-acetyltransferase 1)
- SAT2 (spermidine/spermine N1-acetyltransferase family member 2)
- SLC22A1 (solute carrier family 22 member 1)
- SLC22A4 (solute carrier family 22 member 4)
- SMOX (spermine oxidase)
- SMS (spermine synthase)
- SRM (spermidine synthase)
- TMLHE (trimethyllysine hydroxylase, epsilon)
- XDH (xanthine dehydrogenase)
